iModulon: NRPS iModulon
Species: Pseudomonas aeruginosa PAO1
Database: iModulonDB, dataset precise411
Function: Nonribosomal peptide synthetase
Category: Biosynthetic Gene Cluster
Method: independent component analysis of an RNA expression compendium
Expression variance explained: 1.54%

Member genes:
- PA3326: ATP-dependent Clp protease proteolytic subunit [Post-translational modification, protein turnover,and chaperones]
- PA3327: non-ribosomal peptide synthetase [Secondary metabolites biosynthesis, transport, and catabolism]
- PA3328: FAD-dependent monooxygenase [Energy production and conversion]
- PA3329: hypothetical protein [Secondary metabolites biosynthesis, transport, and catabolism]
- PA3330: short-chain dehydrogenase [Lipid transport and metabolism]
- PA3331: cytochrome P450 [Secondary metabolites biosynthesis, transport, and catabolism]
- PA3332: hypothetical protein [Function unknown]
- fabH2 (PA3333): 3-oxoacyl-ACP synthase III [Lipid transport and metabolism]
- PA3334: acyl carrier protein [Lipid transport and metabolism]
- PA3335: hypothetical protein [Translation, ribosomal structure and biogenesis]
- PA3336: major facilitator superfamily transporter [Amino acid transport and metabolism]
- phzB1 (PA4211): phenazine biosynthesis protein [Function unknown]
